GO term: integrin alphaL-beta2 complex
Species: Gallus gallus
Database: Gene Ontology annotations
Description: An integrin complex that comprises one alphaL subunit and one beta2 subunit.
Identifier: GO:0034687
Synonyms: alphaL-beta2 integrin complex
Parent terms: is a integrin complex
Aspect: cellular component
Evidence codes: IEA electronic annotation

Genes annotated directly (1):
- ITGB2 (integrin subunit beta 2): part of, IEA
